GO term: deoxynucleotide transmembrane transporter activity
Species: Bos taurus
Database: Gene Ontology annotations
Description: Catalyzes transport of all four deoxy (d) NDPs, and, less efficiently, the corresponding dNTPs, in exchange for dNDPs, ADP, or ATP.
Identifier: GO:0030233
Parent terms: is a nucleotide transmembrane transporter activity
Aspect: molecular function
Evidence codes: ISS sequence or structural similarity

Shown not to apply (1):
- SLC25A19 (solute carrier family 25 member 19): enables, ISS
